positive regulation of transcription regulatory region DNA binding
Mus musculus, Gene Ontology annotations

Any process that activates or increases the frequency, rate or extent of transcription regulatory region DNA binding.

Identifier: GO:2000679
Parent terms: is a positive regulation of DNA binding; is a regulation of transcription regulatory region DNA binding
Child terms with annotated genes: positive regulation of core promoter binding (1)
Aspect: biological process
Evidence codes: IDA direct assay; IMP mutant phenotype

Genes annotated directly (3):
- Gata3 (GATA binding protein 3): involved in, IMP PMID:20636338
- Pou4f1 (POU domain, class 4, transcription factor 1): involved in, IDA PMID:9448000
- Pou4f2 (POU domain, class 4, transcription factor 2): involved in, IDA PMID:9448000

Further genes annotated to more specific terms (1):
Foxc1
